Staphylococcus DNA gyrase A (Stap-coc gyrA)
Therapeutic Target Database, successful target

Gene: Stap-coc gyrA
Synonyms: Stap-coc DNA gyrase subunit A
EC number: EC 5.6.2.3
Function: A type II topoisomerase that negatively supercoils closed circular double-stranded (ds) DNA in an ATP-dependent manner to modulate DNA topology and maintain chromosomes in an underwound state. Negative supercoiling favors strand separation, and DNA replication, transcription, recombination and repair, all of which involve strand separation. Also able to catalyze the interconversion of other topological isomers of dsDNA rings, including catenanes and knotted rings. Type II topoisomerases break and join 2 DNA strands simultaneously in an ATP-dependent manner.

Drugs by highest clinical status
Approved: Ozenoxacin (inhibitor)
